# GOBP_NEGATIVE_REGULATION_OF_AUTOPHAGY

Organism: Homo sapiens
Source: MSigDB 2026.2.Hs, GO biological process

negative regulation of autophagy

Members (86):
AKT1, BCL2, BCL2L1, BMF, CLEC16A, CPTP, CTSA, DAP, DAPL1, EGFR, EIF4G1, EIF4G2, EP300, ERFE, FBXL4, FEZ1, FEZ2, FOXK1, FOXK2, GATA4, GOLGA2, HDAC6, HGF, HTRA2, IL10,
IL10RA, KDM4A, KLHL22, LEP, LEPR, LRRK2, LYPLA1, MAGEA3, MAGEA6, MCL1, MET, MIR199A1, MLST8, MTM1, MTMR8, MTMR9, MTOR, NHSL2, NUPR1, PHF23, PIK3CA, PINK1, PPTC7, PTPN22, QSOX1,
RBX1, RPTOR, RRAGA, RRAGB, RRAGC, RRAGD, RUBCN, SCFD1, SEC22B, SIRT2, SLC7A5, SMCR8, SNCA, SNRNP70, STAT3, STK38L, TAB2, TAB3, TBC1D14, TMEM39A, TPT1, TPT1P8, TREM2, TRIM25, TRIM27,
TSC1, TSC2, TSPO, UBQLN4, USP30, USP36, VHL, VPS13C, WASHC1, WNK1, ZKSCAN3

Exact source: GO:0010507
